asymmetric protein localization involved in cell fate determination
Rattus norvegicus, Gene Ontology annotations

Any process in which a protein is transported to, or maintained in, a specific asymmetric distribution, resulting in the formation of daughter cells of different types.

Identifier: GO:0045167
Synonyms: asymmetric protein localisation involved in cell fate determination; asymmetric protein localization involved in cell fate commitment; asymmetric protein localization resulting in cell fate commitment; cell fate commitment, asymmetric protein localization
Parent terms: is a intracellular protein localization; part of cell fate determination
Aspect: biological process
Evidence codes: ISO sequence orthology

Genes annotated directly (1):
- Wnt7a (Wnt family member 7A): acts upstream of or within, ISO
